Set: decreased bone volume
Species: Mus musculus (genes given as human orthologs)
Database: Harmonizome dataset MPO Gene-Phenotype Associations
Description: reduced amount of space occupied by bone tissue in the skeleton (Mammalian Phenotype Ontology, MP_0010876)
Link: http://www.informatics.jax.org/searches/Phat.cgi?id=MP:0010876
Set type: phenotype
Association: gene-phenotype associations from phenotyping studies of knockout mice
Measurement: association by various assays depending on phenotype

Genes (51):
- ABCB4 (ATP binding cassette subfamily B member 4)
- ADIPOQ (adiponectin, C1Q and collagen domain containing)
- AKR1A1 (aldo-keto reductase family 1 member A1)
- ANKH (ANKH inorganic pyrophosphate transport regulator)
- CCN3 (cellular communication network factor 3)
- CEBPB (CCAAT enhancer binding protein beta)
- CHSY1 (chondroitin sulfate synthase 1)
- CLDN18 (claudin 18)
- CLEC2D (C-type lectin domain family 2 member D)
- COL1A2 (collagen type I alpha 2 chain)
- COL2A1 (collagen type II alpha 1 chain)
- CST5 (cystatin D)
- CTSK (cathepsin K)
- FAM20C (FAM20C golgi associated secretory pathway kinase)
- FBLIM1 (filamin binding LIM protein 1)
- FBN1 (fibrillin 1)
- FIG4 (FIG4 phosphoinositide 5-phosphatase)
- FZD9 (frizzled class receptor 9)
- GNPTAB (N-acetylglucosamine-1-phosphate transferase subunits alpha and beta)
- GPR65 (G protein-coupled receptor 65)
- ID1 (inhibitor of DNA binding 1)
- IGHM (immunoglobulin heavy constant mu)
- INPP4B (inositol polyphosphate-4-phosphatase type II B)
- INPP5D (inositol polyphosphate-5-phosphatase D)
- IRAK3 (interleukin 1 receptor associated kinase 3)
- ISG15 (ISG15 ubiquitin like modifier)
- JAK1 (Janus kinase 1)
- KITLG (KIT ligand)
- KLF10 (KLF transcription factor 10)
- LIF (LIF interleukin 6 family cytokine)
- LIFR (LIF receptor subunit alpha)
- LMNA (lamin A/C)
- LRP5 (LDL receptor related protein 5)
- MCPH1 (microcephalin 1)
- MGP (matrix Gla protein)
- MMP2 (matrix metallopeptidase 2)
- NABP2 (nucleic acid binding protein 2)
- NACA (nascent polypeptide associated complex subunit alpha)
- NCOA1 (nuclear receptor coactivator 1)
- PDIA3 (protein disulfide isomerase family A member 3)
- PITX1 (paired like homeodomain 1)
- POSTN (periostin)
- PRDM5 (PR/SET domain 5)
- RASSF2 (Ras association domain family member 2)
- ROR2 (ROR family WNT receptor 2)
- SH3BP2 (SH3 domain binding protein 2)
- SLC39A14 (solute carrier family 39 member 14)
- TMEM119 (transmembrane protein 119)
- TWSG1 (twisted gastrulation BMP signaling modulator 1)
- USP1 (ubiquitin specific peptidase 1)
- WWOX (WW domain containing oxidoreductase)
